microRNA set: type 1 cannabinoid receptor binding (GO:0031718)
Species: Mus musculus
Database: miEAA, GO Annotations indirect mature

microRNAs (1):
mmu-miR-9-5p
